# Cercopithecine alphaherpesvirus 2 DNA replication origin-binding helicase (gene: UL9)

Organism: Homo sapiens
Source: Enrichr library Virus-Host PPI P-HIPSTer 2020
Set type: human proteins that interact, or are predicted to interact, with a virus or viral protein
Resource: http://phipster.org/

Genes (73):
ABCB9, ABCC2, AHCY, APP, ARRB2, ATM, BRCA1, BTAF1, CFTR, CSNK2A1, DDX1, DDX17, DDX21, DDX23, DDX24, DDX25, DDX27, DDX28, DDX3X, DDX4, DDX41, DDX46, DDX49, DDX5, DDX59,
DDX6, DHX15, DHX9, DNAL4, DYNLL1, DYNLL2, EIF4A1, EIF4A2, EIF4A3, EIF4G3, ELAVL1, EP300, ERCC6, ESR1, EZR, FN1, GRB2, HDAC1, HGS, HSPA8, MAGOH, MDM2, MSH2, MSH5, NUP214,
PAICS, PDCD4, PFAS, PKM, PLS3, PSMD4, PTK2, PTK2B, SFN, SIRT1, SMARCA5, SRC, STAT1, STAT3, TAP2, TRIB3, VCP, YWHAB, YWHAE, YWHAG, YWHAH, YWHAQ, YWHAZ
